# Bell Palsy

Organism: Homo sapiens
Source: DisGeNET, all sources
Class: Disease or Syndrome

Score below 0.1, mostly text-mined (15):
CHD7 ALB CRP CSF2 LAMC2 TPO BRPF1 TUBB3 CXCL13 SMUG1 HPGDS SOST TUBB6 SLCO6A1 GSTK1

UMLS: C0376175
